ZFAND2B (Homo sapiens): relations recorded in curated interaction databases

ZFAND2B interacts with ASB7 (IntAct/BioGRID) [PMID 28514442, 32296183, 33961781]; ATG9A (IntAct/BioGRID) [PMID 28514442, 33961781]; BAG6 (BioGRID) [PMID 24160817, 26337389]; CUL3 (BioGRID) [PMID 35563538]; DAZAP2 (IntAct/BioGRID) [PMID 16189514, 19060904, 25416956, 31515488, 32296183]; DERL1 (BioGRID) [PMID 24160817]; FAF2 (BioGRID) [PMID 24160817]; GLUL (IntAct/BioGRID) [PMID 26186194, 28514442, 33961781]; H1-1 (IntAct/BioGRID) [PMID 26186194, 28514442, 33961781]; NPLOC4 (BioGRID) [PMID 24160817]; OR6M1 (BioGRID) [PMID 33961781]; OR6T1 (BioGRID) [PMID 33961781]; PAAF1 (IntAct/BioGRID) [PMID 26186194, 28514442, 33961781]; PSMC3 (IntAct/BioGRID) [PMID 26186194, 28514442, 33961781]; PSMC4 (IntAct/BioGRID) [PMID 28514442]; PSMC5 (IntAct/BioGRID) [PMID 26186194, 28514442, 33961781]; PSMC6 (IntAct/BioGRID) [PMID 26186194, 28514442, 33961781]; PSMD10 (BioGRID) [PMID 26186194]; PSMD11 (BioGRID) [PMID 33961781]; PSMD12 (BioGRID) [PMID 33961781]; PSMD2 (BioGRID) [PMID 33961781]; PSMD3 (BioGRID) [PMID 33961781]; PSMD6 (IntAct/BioGRID) [PMID 26186194, 28514442, 33961781]; RAD50 (IntAct/BioGRID) [PMID 26186194, 28514442, 33961781]; RBCK1 (IntAct/BioGRID) [PMID 30561431].
ZFAND2B interacts with RHOU (BioGRID) [PMID 26598620]; SEM1 (IntAct/BioGRID) [PMID 24811749]; TANK (IntAct/BioGRID) [PMID 30561431]; TARDBP (IntAct/BioGRID) [PMID 25416956]; TMC7 (IntAct/BioGRID) [PMID 28514442, 33961781]; TMEM31 (BioGRID) [PMID 33961781]; UBB (IntAct/BioGRID) [PMID 26186194, 28514442, 33961781]; UBC (BioGRID) [PMID 26337389, 28190767, 31699778]; UBE3A (BioGRID) [PMID 33961781]; UBQLN1 (IntAct/BioGRID) [PMID 25416956]; UBQLN2 (IntAct/BioGRID) [PMID 32296183]; UCHL5 (BioGRID) [PMID 33961781]; VCAM1 (BioGRID) [PMID 26337389]; VCP (BioGRID) [PMID 24160817, 26337389]; ZDHHC4 (BioGRID) [PMID 33961781]; ZFYVE27 (IntAct/BioGRID) [PMID 28514442, 33961781].